# skeletal element

Organism: Danio rerio
Source: FishEnrichr library Anatomy GeneRIF
Set type: genes linked to the term through PubMed papers that mention both

Genes (15):
sp7, ctnnb1, cdh2, kif5ba, cyp26b1, jupa, tgfb3, tpcn2, stac3, shha, sost, kank2, mustn1b, mymk, atp2b1a
